Organism: Mus musculus
Source: miEAA, GO Annotations indirect mature

microRNAs (1):
- mmu-miR-297a-5p

microRNA set: negative regulation of voltage-gated potassium channel activity (GO:1903817)
